Norelgestromin
Homo sapiens, DSigDB

Evidence: PubChem bioassay activity

Targets (5):
- AR (androgen receptor): Potency 0.0335 uM; Ratio Potency (uM) 0.425266 uM; Ratio Potency (uM) 1.00846 uM; Potency 4.2527 uM
- CYP19A1 (cytochrome P450 family 19 subfamily A member 1): Potency 23.7101 uM
- ESR1 (estrogen receptor 1): Potency 0.0422 uM; Potency 0.1509 uM; Ratio Potency (uM) 0.42485 uM
- NR3C1 (nuclear receptor subfamily 3 group C member 1)
- TDP1 (tyrosyl-DNA phosphodiesterase 1): Potency 21.136 uM
